Organism: Mus musculus
Source: CellMarker 2.0
Tissue: Skin
Condition: normal

Marker genes (4):
- Bmp7 (bone morphogenetic protein 7): experiment (PMID 31023895)
- Dpp4 (dipeptidylpeptidase 4): experiment (PMID 31023895)
- Pi16 (peptidase inhibitor 16): experiment (PMID 31023895)
- Wnt2 (WNT family member 2): experiment (PMID 31023895)

Cell type: Interstitial progenitor cell, Skin
Papers: Identification of a mesenchymal progenitor cell hierarchy in adipose tissue. Science (New York, N.Y.) 2019 (PMID 31023895)
